Disease: lung carcinoma
Species: Drosophila melanogaster
Database: Alliance of Genome Resources disease annotations
Description: A lung cancer that has material basis in abnormally proliferating cells derives from epithelial cells and is located in the lungs and has symptom cough and has symptom chest discomfort or pain and has symptom weight loss and has symptom hemoptysis.
Identifier: DOID:3905
Synonyms: carcinoma of lung
Parent terms: is a lung cancer; is a carcinoma
Child terms with annotated genes: lung pleomorphic carcinoma (3); lung non-small cell carcinoma (296); lung small cell carcinoma (43); asbestos-related lung carcinoma (2)
Evidence codes: IEA electronic annotation

Associated genes (29):
- Acer (Angiotensin-converting enzyme-related): marker via orthology, IEA based on ACE (Hsa)
- alphaTub84B (alpha-Tubulin at 84B): implicated via orthology, IEA based on TUB3 (Sce)
- alphaTub84D (alpha-Tubulin at 84D): implicated via orthology, IEA based on TUB3 (Sce)
- alphaTub85E (alpha-Tubulin at 85E): implicated via orthology, IEA based on TUB3 (Sce)
- Ance (Angiotensin converting enzyme): marker via orthology, IEA based on ACE (Hsa)
- Ance-2 (Ance-2): marker via orthology, IEA based on ACE (Hsa)
- Ance-3 (Ance-3): marker via orthology, IEA based on ACE (Hsa)
- Ance-4 (Ance-4): marker via orthology, IEA based on ACE (Hsa)
- Ance-5 (Ance-5): marker via orthology, IEA based on ACE (Hsa)
- arm (armadillo): implicated via orthology, IEA based on Ctnnb1 (Rno)
- Crk (Crk oncogene): marker via orthology, IEA based on CRKL (Hsa)
- Cyp12a4 (Cytochrome P450 12a4): implicated via orthology, IEA based on CYP24A1 (Hsa)
- Cyp12a5 (Cytochrome P450 12a5): implicated via orthology, IEA based on CYP24A1 (Hsa)
- Cyp12b2 (Cytochrome P450 12b2): implicated via orthology, IEA based on CYP24A1 (Hsa)
- Cyp12c1 (Cytochrome P450 12c1): implicated via orthology, IEA based on CYP24A1 (Hsa)
- Cyp12d1-d (Cytochrome P450 12d1 distal): implicated via orthology, IEA based on CYP24A1 (Hsa)
- Cyp12d1-p (Cytochrome P450 12d1 proximal): implicated via orthology, IEA based on CYP24A1 (Hsa)
- Cyp12e1 (Cytochrome P450 12e1): implicated via orthology, IEA based on CYP24A1 (Hsa)
- Cyp301a1 (Cytochrome P450 301a1): implicated via orthology, IEA based on CYP24A1 (Hsa)
- Cyp49a1 (Cytochrome P450 49a1): implicated via orthology, IEA based on CYP24A1 (Hsa)
- Ercc1 (Ercc1): implicated via orthology, IEA based on Ercc1 (Rno)
- fkh (fork head): implicated via orthology, IEA based on FOXA1 (Hsa)
- hep (hemipterous): implicated via orthology, IEA based on MAP2K7 (Hsa)
- hop (hopscotch): marker via orthology, IEA based on JAK2 (Hsa)
- Mlh1 (Mlh1): implicated via orthology, IEA based on Mlh1 (Rno)
- nAChRalpha3 (nicotinic Acetylcholine Receptor alpha3): implicated via orthology, IEA based on CHRNA3 (Hsa)
- RhoGAP92B (Rho GTPase activating protein at 92B): marker via orthology, IEA based on ARHGAP44 (Hsa)
- Sox100B (Sox100B): implicated via orthology, IEA based on SOX9 (Hsa)
- wmd (wing morphogenesis defect): implicated via orthology, IEA based on STRAP (Hsa)

Further genes annotated to more specific terms (289):
Cbl, Gpxl, hzg, emb, sr, Arpc5, ptc, Fum2, Spn55B, barr, CG31704, btl, Blimp-1, Pkc53E, St3, Idh, SmB, Ugt35C1, ct, HP1b, Irp-1A, Daxx, PolE1, Irp-1B, hbn,
CG33178, brm, Thor, Ptp4E, dap, Hsc70-1, Spn38F, nAChRalpha1, Nf1, CAH5, kug, Dsor1, Pc, tefu, Pdk1, Calr, CG7011, nAChRalpha4, Jheh1, Rel, ems, chico, Hr3, hay, Ndc80,
if, Mdr49, SF2, LRP1, Cyt-c-d, CG43366, Diap1, CAH7, knk, robo3, raskol, ome, SdhAL, Src42A, Bsg, CAH6, p53, kay, pdm3, MRP, FoxP, WDR79, robo1, Kdm5, Cht7,
Sdc, polybromo, Idgf5, CG46385, Spn28B, Fas3, Xpc, Spn31A, Stat92E, Pten, Pi3K21B, CG10226, CG15356, rictor, Hrb87F, betaTub56D, Sirt1, Top2, SmE, Cdk4, Abl, Jheh2, lectin-24A, Idgf6, CG8032,
Axn, HtrA2, CG8353, CycD, siz, AMPdeam, Nrg, Max, NSD, CG17760, Spn53F, Tsf2, Ugt302K1, Cht10, LanA, pix, by, Eaat1, Myd88, Idgf4, eco, LanB2, E5, Mkk4, inaC,
mus201, Jheh3, XRCC1, Hrb98DE, Btk, Dark, E(spl)m3-HLH, Ras85D, Cyt-c-p, CG33177, htl, Spn43Aa, Decay, RnrL, CG34355, glob1, Galphaq, CG1620, msn, Spn47C, Khc, Myc, CG8360, Ptp10D, betaTub97EF,
Egfr, RunxA, Jra, trr, CD98hc, Spn42Dd, Cph, FucT6, betaTub85D, CG30016, scb, betaTub60D, Sox14, CAH9, Ranbp21, Skp2, Mkp3, tai, Cht9, XNP, Kdm3, Fum4, CG6083, Utx, smal,
SdhCL, CG14073, SdhA, St1, dl, Sap-r, Drice, Idgf3, Pvr, Spn85F, spok, mnd, Timp, Dif, mr, Gp93, mys, CG7546, Dcp-1, G9a, Spn28F, Mer, Mi-2, Tet, CycE,
CG7497, Diap2, Spn28Dc, eg, Cortactin, SC35, sl, Brd7-9, Pph13, lz, Idgf1, CG4887, SdhC, sima, eEF2, nAChRbeta1, CG30054, Spn27A, Ugt49B2, Lpt, CAH16, Spn88Eb, CG17684, SamDC, CG7378,
vtd, AMPKalpha, Muc12Ea, FBXO11, hyd, Lerp, TrpA1, CG4332, ItgaPS4, CG45002, mTor, osa, Idgf2, Smox, CG7560, E(z), hyx, Kdm2, Mdr50, CG8349, Hr96, Stim, Xpd, Fum1, spel1,
RunxB, Hs3st-B, Spn28Da, Sytbeta, rdx, Akt, Ddr, babo, usp, Manf, run, Gcn5, Antp, Spn88Ea, RnrS, HDAC3, Traf4, Meltrin, spo, Tes, Set2, CG4896, Muc11A, JhI-21, FER,
slp1, zfh2, Mgstl, Fak, CAH4, Fum3, E2f1, nec, nAChRbeta2, Mdr65, JMJD6, Spn28Db, Plod, Psi
